Phenotype: Antenatal onset
Species: Homo sapiens
Database: Human Phenotype Ontology gene annotations
Description: Onset prior to birth.
Identifier: HP:0030674
Synonyms: Intrauterine onset; Onset in utero; Prenatal onset
Parent terms: is a Onset
Child terms with annotated genes: Fetal onset (248)

Genes with this phenotype in their diseases (72):
- ALDH1A2 (aldehyde dehydrogenase 1 family member A2): diaphragmatic hernia 4, with cardiovascular defects (OMIM:620025, 3/3)
- BICC1 (BicC family RNA binding protein 1): renal dysplasia, cystic, susceptibility to (OMIM:601331)
- BUB1B (BUB1 mitotic checkpoint serine/threonine kinase B): mosaic variegated aneuploidy syndrome 1 (OMIM:257300, 9/9)
- CACNA1S (calcium voltage-gated channel subunit alpha1 S): congenital myopathy 18 (OMIM:620246, 3/11)
- CILK1 (ciliogenesis associated kinase 1): endocrine-cerebro-osteodysplasia syndrome (OMIM:612651, 6/6); Cranioectodermal dysplasia 6 (OMIM:621337, 1/5)
- CLXN (calaxin): ciliary dyskinesia, primary, 53 (OMIM:620642, 1/3)
- COL6A2 (collagen type VI alpha 2 chain): Ullrich congenital muscular dystrophy 1B (OMIM:620727, 1/2)
- CRTAP (cartilage associated protein): osteogenesis imperfecta type 7 (OMIM:610682, 4/4)
- CWC27 (CWC27 spliceosome associated cyclophilin): metaphyseal chondrodysplasia-retinitis pigmentosa syndrome (OMIM:250410, 2/8)
- CYP26B1 (cytochrome P450 family 26 subfamily B member 1): lethal occipital encephalocele-skeletal dysplasia syndrome (OMIM:614416)
- DBR1 (debranching RNA lariats 1): xerosis and growth failure with immune and pulmonary dysfunction syndrome (OMIM:620510, 4/4)
- DDR2 (discoidin domain receptor tyrosine kinase 2): spondyloepimetaphyseal dysplasia-short limb-abnormal calcification syndrome (OMIM:271665, 2/2)
- DDRGK1 (DDRGK domain containing 1): spondyloepimetaphyseal dysplasia, Shohat type (OMIM:602557, 7/7)
- DLG5 (discs large MAGUK scaffold protein 5): Yuksel-Vogel-Bauer syndrome (OMIM:620703, 1/1)
- DNM1 (dynamin 1): developmental and epileptic encephalopathy, 31B (OMIM:620352, 1/2)
- DPH5 (diphthamide biosynthesis 5): neurodevelopmental disorder with short stature, prominent forehead, and feeding difficulties (OMIM:620070, 3/5)
- DYNC2LI1 (dynein cytoplasmic 2 light intermediate chain 1): short-rib thoracic dysplasia 15 with polydactyly (OMIM:617088, 3/3)
- EIF5A (eukaryotic translation initiation factor 5A): Faundes-Banka syndrome (OMIM:619376, 3/7)
- EMILIN1 (elastin microfibril interfacer 1): arterial tortuosity-bone fragility syndrome (OMIM:620908, 2/6)
- ERI1 (exoribonuclease 1): spondyloepimetaphyseal dysplasia, Guo-Campeau type (OMIM:620663, 2/5)
- ESAM (endothelial cell adhesion molecule): neurodevelopmental disorder with intracranial hemorrhage, seizures, and spasticity (OMIM:620371, 3/13)
- EXOC3L2 (exocyst complex component 3 like 2): brain malformation renal syndrome (OMIM:620943, 1/1)
- FBXL4 (F-box and leucine rich repeat protein 4): mitochondrial DNA depletion syndrome 13 (OMIM:615471, 3/11)
- FBXO22 (F-box protein 22): Tayoun-Maawali syndrome (OMIM:621184, 1/14)
- FGF20 (fibroblast growth factor 20): renal hypodysplasia/aplasia 2 (OMIM:615721, 4/4)
- FLVCR1 (FLVCR choline and heme transporter 1): neurodevelopmental disorder with microcephaly, absent speech, and hypotonia (OMIM:621060, 4/30)
- GLUL (glutamate-ammonia ligase): congenital brain dysgenesis due to glutamine synthetase deficiency (OMIM:610015)
- GTPBP2 (GTP binding protein 2): Jaberi-Elahi syndrome (OMIM:617988, 1/3)
- HCFC1 (host cell factor C1): methylmalonic acidemia with homocystinuria, type cblX (OMIM:309541, 3/14)
- HNRNPK (heterogeneous nuclear ribonucleoprotein K): Au-Kline syndrome (OMIM:616580, 2/2)
- IARS1 (isoleucyl-tRNA synthetase 1): growth retardation, intellectual developmental disorder, hypotonia, and hepatopathy (OMIM:617093, 3/3)
- LARS2 (leucyl-tRNA synthetase 2, mitochondrial): hydrops-lactic acidosis-sideroblastic anemia-multisystemic failure syndrome (OMIM:617021, 1/1)
- LBR (lamin B receptor): Greenberg dysplasia (OMIM:215140, 1/1)
- LMNB1 (lamin B1): microcephaly 26, primary, autosomal dominant (OMIM:619179, 4/6)
- LZTR1 (leucine zipper like post translational regulator 1): Noonan syndrome 2 (OMIM:605275, 11/18)
- MBTPS2 (membrane bound transcription factor peptidase, site 2): osteogenesis imperfecta, type 19 (OMIM:301014, 7/7)
- MINPP1 (multiple inositol-polyphosphate phosphatase 1): pontocerebellar hypoplasia, type 16 (OMIM:619527, 1/8)
- MNS1 (meiosis specific nuclear structural 1): heterotaxy, visceral, 9, autosomal, with male infertility (OMIM:618948)
- MRPS22 (mitochondrial ribosomal protein S22): hypotonia with lactic acidemia and hyperammonemia (OMIM:611719)
- NAA20 (N-alpha-acetyltransferase 20, NatB catalytic subunit): intellectual developmental disorder, autosomal recessive 73 (OMIM:619717, 3/5)
- NDUFB3 (NADH:ubiquinone oxidoreductase subunit B3): mitochondrial complex I deficiency, nuclear type 25 (OMIM:618246, 1/1)
- NDUFC2 (NADH:ubiquinone oxidoreductase subunit C2): mitochondrial complex I deficiency, nuclear type 36 (OMIM:619170, 1/3)
- NEK9 (NIMA related kinase 9): NEK9-related lethal skeletal dysplasia (OMIM:617022, 5/5)
- NRIP1 (nuclear receptor interacting protein 1): congenital anomalies of kidney and urinary tract 3 (OMIM:618270, 2/7)
- PCDH12 (protocadherin 12): diencephalic-mesencephalic junction dysplasia syndrome 1 (OMIM:251280, 6/6)
- PI4KA (phosphatidylinositol 4-kinase alpha): Gastrointestinal Defects and Immunodeficiency Syndrome 2 (OMIM:619708, 10/14)
- PKHD1 (PKHD1 ciliary IPT domain containing fibrocystin/polyductin): polycystic kidney disease 4 (OMIM:263200, 1/16)
- PLXND1 (plexin D1): congenital heart defects, multiple types, 9 (OMIM:620294, 3/6)
- POGZ (pogo transposable element derived with ZNF domain): intellectual disability-microcephaly-strabismus-behavioral abnormalities syndrome (OMIM:616364, 1/13)
- PTH1R (parathyroid hormone 1 receptor): chondrodysplasia Blomstrand type (OMIM:215045, 2/2)
- RAP1B (RAP1B, member of RAS oncogene family): thrombocytopenia 11 with multiple congenital anomalies and dysmorphic facies (OMIM:620654, 1/2)
- RNU4ATAC (RNA, U4atac small nuclear): microcephalic osteodysplastic primordial dwarfism type I (OMIM:210710, 6/10)
- RSPO2 (R-spondin 2): Humerofemoral Hypoplasia with Radiotibial Ray Deficiency (OMIM:618022, 4/4)
- RYR3 (ryanodine receptor 3): congenital myopathy 20 (OMIM:620310, 1/2)
- SAMHD1 (SAM and HD domain containing deoxynucleoside triphosphate triphosphohydrolase 1): Aicardi-Goutieres syndrome 5 (OMIM:612952, 1/16)
- SCN4A (sodium voltage-gated channel alpha subunit 4): congenital myopathy 22B (OMIM:620369, 4/10)
- SCUBE3 (signal peptide, CUB domain and EGF like domain containing 3): short stature, facial dysmorphism, and skeletal anomalies with or without cardiac anomalies 2 (OMIM:619184, 8/11)
- SEC24D (SEC24 homolog D, COPII component): Cole-Carpenter syndrome 2 (OMIM:616294, 1/1)
- SLC30A7 (solute carrier family 30 member 7): ZIEGLER-HUANG SYNDROME (OMIM:620501, 2/2)
- SLC31A1 (solute carrier family 31 member 1): neurodegeneration and seizures due to copper transport defect (OMIM:620306, 1/1)
- SLC35B2 (solute carrier family 35 member B2): leukodystrophy, hypomyelinating, 26, with chondrodysplasia (OMIM:620269, 1/2)
- SLC9A3 (solute carrier family 9 member A3): congenital secretory sodium diarrhea 8 (OMIM:616868, 7/7)
- SOX9 (SRY-box transcription factor 9): campomelic dysplasia (OMIM:114290, 1/1)
- THSD1 (thrombospondin type 1 domain containing 1): lymphatic malformation 13 (OMIM:620244, 10/10)
- TMEM218 (transmembrane protein 218): Joubert syndrome 39 (OMIM:619562, 8/8)
- TMEM38B (transmembrane protein 38B): osteogenesis imperfecta type 14 (OMIM:615066, 2/8)
- TOP3A (DNA topoisomerase III alpha): microcephaly, growth restriction, and increased sister chromatid exchange 2 (OMIM:618097, 10/10)
- VRK1 (VRK serine/threonine kinase 1): neuronopathy, distal hereditary motor, autosomal recessive 10 (OMIM:620542, 2/3)
- WDR45B (WD repeat domain 45B): neurodevelopmental disorder with spastic quadriplegia and brain abnormalities with or without seizures (OMIM:617977, 1/6)
- WDR83OS (WD repeat domain 83 opposite strand): neurodevelopmental disorder with variable familial hypercholanemia (OMIM:621016, 1/7)
- WNT4 (Wnt family member 4): SERKAL syndrome (OMIM:611812, 3/3)
- ZBTB42 (zinc finger and BTB domain containing 42): lethal congenital contracture syndrome 6 (OMIM:616248, 3/3)

Further genes annotated to more specific terms (234):
PYCR1, ERCC5, MEGF10, SUPT7L, PRIM1, P3H1, MSL2, IFIH1, NSD2, CENPE, KIF14, KDELR2, TNNT2, LDB3, GBA1, RMRP, PPP1CB, CREB3L1, LGI4, SNHG14, HIVEP2, CIROZ, SC5D, THOC2, TBXT,
COL2A1, FTO, ACTG2, RAD21, CCDC134, MED16, KCNK3, DHDDS, ALX4, SDHA, SOX18, ATP1A2, SERPINH1, PAICS, TRAIP, RPL26, TBX18, MYH11, CRLS1, KMT2B, MYRF, RAB34, EXOSC9, RAC1, FLNA,
ADCY6, PRRX1, SLC12A1, TOGARAM1, FARSA, ASPM, FH, XYLT1, PLCH1, COQ4, NEXN, CPT2, ERF, DVL1, NSD1, MAGEL2, BMPER, ZIC3, ACTA1, TXNDC15, COX16, RPS6KC1, CUL7, NEK8, TRIP11,
ARID2, STT3B, GLDN, ROBO1, FZR1, MESP2, TBC1D32, TWIST2, SYNE1, NDUFB11, SLC35A3, KLF1, SLC25A19, PLG, NUP155, PLOD3, WSB2, NADK2, CHRNG, PWRN1, MAP3K7, SCN5A, SNAP25, RPL10, KIF20A,
ERCC8, SOX10, PLEC, MKRN3-AS1, NDUFB7, SIN3A, CRNKL1, GFRA1, GINS1, SKIC2, TOP2B, TCTN3, TRA2B, PWAR1, KIAA0753, UNC13A, PDX1, TM2D3, FAAP100, COASY, RECQL4, CCDC88C, CHD8, TNFRSF11A, PIGG,
PPIB, ZRSR2, DONSON, ZMPSTE24, FARSB, CLPB, PPP3CA, BRD4, IFNG, FKBP14, ADGRG6, TBX5, KDM6A, RNU4-2, UBR1, PRKAG2, SMAD2, FGF4, BICD2, RNF2, MCM10, CNTNAP1, KIF5C, SNAPIN, CDC42BPB,
CC2D2A, EZH2, B4GAT1, RNU6ATAC, CHD7, CHUK, MKRN3, L1CAM, LMNA, BNIP1, B9D2, B9D1, SOS1, ASNS, ZSWIM6, SHQ1, ZFPM2, INPP4A, GBE1, NOS3, NPAP1, COG8, OPA1, DST, RRAGC,
ALG8, KIF7, TRPV6, GNPTAB, GUSB, HERC2, SDHD, IL6ST, MAU2, RIPK4, NRAS, WDR4, TMEM216, CALM2, SLC35D1, ALG1, PIGA, DNM1L, RYR1, WNT3, TPM1, CDK4, TSC2, ITGAV, WDR19,
SRPK3, DCC, WT1, KIDINS220, TAF2, CRB2, DMRT2, DEPDC5, MMADHC, SYT2, MDFIC, SNORD116-1, LSM7, KMT2D, MKS1, DLL3, LMOD1, FGFR3, CPSF3, OBSL1, ZNF526, USP18, SNORD115-1, SRSF1, COX18,
ZIC2, MPDZ, POMK, STRA6, GRIP1, EXOC7, DEF6, SLC30A9, NUP88
